Transcription factor: KLF12 (KLF transcription factor 12)
Species: Homo sapiens
Database: ChEA3 tissue library, heart
Content: genes co-expressed with the factor in samples of this tissue

Co-expressed genes (300):
CRYBG3, STAG1, TASOR, SNX13, CSRNP3, UBR1, MLH3, ZFYVE16, CEP192, RAPGEF2, BLTP1, MKLN1, MYO9A, DGKH, PTAR1, PDS5B, ZNF704, ATF7IP, SETX, ZBTB41, LPP, LNPEP, SCAF11, FAM135A, IKZF2,
CEP350, PCM1, WDFY3, LNX2, SENP7, MAP3K2, DOP1A, MPDZ, ARHGAP5, ATAD2B, ZFX, EEIG2, ZNF644, APC, NLGN1, BDP1, SMAD5, HECW2, DENND4C, SYDE2, PSD3, SP4, LTN1, TOP2B, ZNF654,
KIAA0825, ATM, ZNF776, SWT1, RICTOR, PIK3CA, NBAS, TRPM7, RAPGEF6, CENPC, ZBTB10, CNTLN, TMEM106B, PANK3, ZFP14, JMJD1C, RLF, ZNF594, PKN2, ZNF510, VPS54, TUT4, FNIP1, TBC1D32, SLK,
RANBP17, ATE1, HECTD1, GPRIN3, ZNF518B, ZNF772, PPP1R9A, SETDB2, ZBTB44, CDKAL1, FEM1B, TBL1XR1, LIN7A, ARFGEF1, ZNF12, BIRC6, ZNF426, SPG11, ATP11B, BMPR2, HCFC2, PIBF1, ERCC6L2, MAP4K3, ERBB4,
INPP4B, BARD1, ZNF254, IFT88, GPSM2, ELF2, PTBP2, CTNNA3, NR2C2, DENND1B, CNOT6L, ZNF559, ADGRL3, STK3, ZDHHC17, PURB, CHD9, ZNF451, HECTD2, ATF2, CCDC88A, RTTN, SEPSECS, CCDC7, ZC3H12C,
ZNF33A, LRP6, LNPK, TRAPPC8, SLC9C1, ALS2, ZNF250, GUCY1A2, MORC3, MEF2A, SYCP2, RBAK, TBC1D31, SOS1, LATS1, UBN2, AGO3, EFCAB7, CNTRL, DPY19L1P1, HFM1, ZNF480, QKI, VPS50, TDRD3,
NUFIP2, IL1RAPL1, REV3L, TTC21B, RALGAPA1, DLC1, ZNF17, BTBD8, ZNF562, RANBP2, ANGEL2, RNF144A, EFCAB13, GAS2, ZNF527, ICE2, RP11-1264N5.1, RP11-415I12.2, PDIK1L, HACE1, PHC3, TMEM170B, ZNF615, RSBN1, SPATA7,
SAMTOR, FAT4, MAPK8, CCNT2, RP11-213G2.3, LIFR, LCLAT1, TCEANC2, ZNF782, VPS8, N4BP2L2, SLF1, VCPIP1, ANKAR, GAS2L3, POPDC1, STRN, ZDHHC15, N4BP2, FAM111B, MED23, MPHOSPH9, MBD5, NFIB, CEP70,
CCDC102B, KLHL24, WDR35, C3orf70, MACF1, PIK3R4, GAB1, ZNF91, RNF19A, CEP43, GDAP2, CEP290, FOXN2, NHLRC3, PCDH9, PLXNC1, MAGI3, NRK, CAPN7, HIPK3, NEK1, EMSY, ZNF429, CAMSAP2, ASH1L,
SCAF8, INTS2, PALS1, PJA2, ITCH, ZNF606, PYGO1, ZNF780A, ZNF354C, ITSN2, NIPBL, PAN3, DDX6, ZKSCAN3, KRABD2, AGO4, CRNKL1, FCHO2, BMPR1A, CDK19, CNKSR3, ZNF780B, ZNF81, NPHP3, CFAP418,
L3MBTL4, PGBD2, MIB1, KMT5B, ZNF418, ZNF501, AKAP11, EPC2, PDSS1P1, BTBD7, C9orf72, LMBR1, NCOA2, ZNF678, DYRK1A, SPICE1, PCNX1, STOX2, MANEA, MAN1A2, SLC8A1, ANKRD36, KIAA1143, ARL5B, SF3B1,
SYNE2, JAK2, RBMS3, ZNF507, DZIP3, USP45, ZNF407, CLK4, STAM2, KDM4C, ZNF141, ZCCHC4, MARCHF6, TNRC6B, ZNF248, MRPL42, VPS13C, PTPRG, POU5F2, USP34, HLTF, ARHGAP12, PRLR, ADGRB3, SLC60A2
